Organism: Homo sapiens
Source: miEAA, NPInter mature

microRNAs (5):
- hsa-miR-130a-3p
- hsa-miR-23a-3p
- hsa-miR-23b-3p
- hsa-miR-23c
- hsa-miR-323a-3p

microRNA set: AC026703.1
